Transcription factor: RARG (retinoic acid receptor gamma)
Species: Homo sapiens
Database: ChEA3 tissue library, circulatory
Content: genes co-expressed with the factor in samples of this tissue

Co-expressed genes (300):
CAPN5 MXRA8 VASN PCDHGC3 B3GNT9 LARP6 PIK3R2 ACOX2 ECM1 CERCAM GPC1 CLEC11A PCOLCE FKBP10 BET1L PIANP PRAF2 SYDE1 RTL8C EFEMP2 MRGPRF SEPTIN9 C11orf24 BACE1 PPDPF
CYGB GMPPA GGT7 COPZ2 AGPAT1 LOXL1 NCDN RNF112 EMP3 PARP3 IGFBP6 LGALS3BP NAALADL1 CD99L2 RIN1 AVPI1 RAB7B SCARF2 RCN3 GPAA1 TPBG ANXA11 IGFBP4 TSPAN4 FZD2
CBR1 COPS7A PLIN3 SLC39A7 CREB3L1 PCDHGA12 COL6A2 COL6A1 CHPF MAP1A NFIX KDELR3 DOK4 PLPPR2 TBC1D20 COL1A2 TMEM198 SLC35B2 COL1A1 NRSN2 BRSK1 CLIP3 GLI2 CORO2B C3orf18
MAGED1 MAPRE3 CD248 SNX21 MAGEE1 TWIST2 MRC2 RUSF1 RNH1 MEIS3 TADA3 NPR2 PDLIM2 VSIR ARHGAP1 FAM20C SMIM10L2B RAB3A MARVELD1 ORMDL3 DYNLL2 AHRR SLC1A5 NAB2 SMPD1
PMM1 ADGRB2 ATXN10 PLXNB2 KIF7 IQSEC2 GS1-259H13.13 CHID1 ASB1 PEX19 NUMBL C22orf46P CCDC89 CD81 PPARD SLC13A3 TMEM214 CLMP AMPD2 ITM2C TNFRSF1A SIL1 BMERB1 AP2A1 LHPP
RECK SMARCD3 MEIS3P1 ITGBL1 SFRP1 PCDHGB5 GSTM4 NBL1 RP11-301M17.1 RTL9 MXRA7 TM6SF2 POFUT2 MACROH2A2 THY1 EMILIN1 MGAT1 JOSD2 FMN2 ERGIC1 CYB5R3 TEAD3 KIRREL1 TCF21 TMEM8B
HSPB6 BCL2L2 EPS8L2 IGSF8 OSMR SLC2A10 CNTNAP1 TTC7A CMKLR2 SH2D4A SV2A KRABD1 DOK1 RPSAP70 CIMAP1C CTIF RRBP1 TGFBR3L SEZ6L2 LURAP1L RING1 GPR176 ZNF703 EHD3 RPL29P19
PCBP4 SRPRA ATP6V1B1 TSKS CDIPT LRRC73 CACNG7 FKBP8 ARHGEF25 NXPH4 PHLDA3 RABAC1 SPRYD3 DOK5 PRRX2 MDGA1 NID2 IRS1 SEC61A1 LOXL3 C6orf89 RRAGA SELENOM PGRMC2 TIMP2
ADAMTS2 TBL2 NT5C1B VKORC1 PCDHGA4 LRP3 FOXD1 DRAP1 TGFBI BCL3 ERBB2 VAX2 ARHGEF40 CTF1 FNDC10 GYS1 QSOX1 ISLR SCYL1 PRR16 INHA CNOT12 SNAI2 ZDHHC9 TSKU
GDI1 KAZALD1 ZCCHC24 TCTA OAF SDC3 LOX STC2 SLC35C1 PRRT1 BMP1 SIDT2 BCL9L TESK1 AJM1 MMP14 ANXA5 PTGES RAB3IL1 SIGMAR1 ALAD STAC RP11-29H23.5 TMED9 C1orf122
EXT1 UBE2Z PINK1 ELOVL3 LMF2 ATP6V1G2 AP2M1 SORBS3 RNF187 GIP CRAT ZER1 DNAAF8 POFUT1 FGF5 GALNT2 MAMSTR KCTD11 ASPHD1 SLC16A2 ABL1 MID1IP1 EVC DIPK1A ATG13
TRPV2 TRERF1 PACS1 UROS RAB34 TEF SERPINH1 PFN2 IER5L TMEM256-PLSCR3 ADAMTS1 CKAP4 MTFR1L SSH3 ALG3 STXBP1 HDDC2 CCBE1 KDELR1 AL513122.2 EMC7 A4GALT SLC1A1 MAN1B1 WIPI1
